Phenotype: Abnormal isoelectric focusing of serum transferrin
Species: Homo sapiens
Database: Human Phenotype Ontology gene annotations
Description: Glycosylated transferrin concentrations can be measured in serum as a marker of N-linked glycosylation fidelity. In the traditional nomenclature for congenital disorders of glycosylation, absence of entire glycans was designated type I, and loss of one or more monosaccharides as type II. These terms are retained for historical reasons but for new annotations the precise glycosylation defect should be recorded.
Identifier: HP:0003160
Synonyms: Abnormal isoelectric focusing of transferrin; Abnormal transferrin isoelectric focusing
Parent terms: is a Abnormal protein N-linked glycosylation
Child terms with annotated genes: Type I transferrin isoform profile (23); Type II transferrin isoform profile (17)

Genes with this phenotype in their diseases (11):
- ALG11 (ALG11 alpha-1,2-mannosyltransferase): ALG11-CDG (ORPHA:280071, very frequent)
- DPM2 (dolichyl-phosphate mannosyltransferase subunit 2, regulatory): congenital muscular dystrophy with intellectual disability and severe epilepsy (OMIM:615042)
- ATP6V1A (ATPase H+ transporting V1 subunit A): Autosomal recessive cutis laxa type 2, classic type (ORPHA:357074, very frequent)
- PGM1 (phosphoglucomutase 1): PGM1-congenital disorder of glycosylation (OMIM:614921)
- COG3 (component of oligomeric golgi complex 3): congenital disorder of glycosylation, type IIbb (OMIM:620546, 1/1)
- SLC35A2 (solute carrier family 35 member A2): SLC35A2-congenital disorder of glycosylation (OMIM:300896, 4/7)
- COG6 (component of oligomeric golgi complex 6): Hypohidrosis-enamel hypoplasia-palmoplantar keratoderma-intellectual disability syndrome (ORPHA:363523)
- ATP6V1E1 (ATPase H+ transporting V1 subunit E1): Autosomal recessive cutis laxa type 2, classic type (ORPHA:357074, very frequent)
- B4GALT1 (beta-1,4-galactosyltransferase 1): B4GALT1-congenital disorder of glycosylation (OMIM:607091, 1/1)
- ATP6V0A2 (ATPase H+ transporting V0 subunit a2): Autosomal recessive cutis laxa type 2, classic type (ORPHA:357074, very frequent); Wrinkly skin syndrome (ORPHA:2834, very frequent); wrinkly skin syndrome (OMIM:278250); 1 more
- COG5 (component of oligomeric golgi complex 5): COG5-CDG (ORPHA:263487, occasional)

Genes in whose patients this phenotype was looked for and not seen (4):
- GORAB (golgin, RAB6 interacting): geroderma osteodysplasticum (OMIM:231070, 0/4)
- MAN2B2 (mannosidase alpha class 2B member 2): Congenital disorder of glycosylation, type 1EE (OMIM:621140, 0/1)
- PGM2L1 (phosphoglucomutase 2 like 1): neurodevelopmental disorder with hypotonia, dysmorphic facies, and skin abnormalities (OMIM:620191, 0/3)
- UGGT1 (UDP-glucose glycoprotein glucosyltransferase 1): Congenital disorder of glycosylation, type IICC (OMIM:621381, 0/3)

Further genes annotated to more specific terms (34):
- ALG1 (ALG1 chitobiosyldiphosphodolichol beta-mannosyltransferase)
- ALG12 (ALG12 alpha-1,6-mannosyltransferase)
- ALG13 (ALG13 UDP-N-acetylglucosaminyltransferase subunit)
- ALG2 (ALG2 alpha-1,3/1,6-mannosyltransferase)
- ALG3 (ALG3 alpha-1,3- mannosyltransferase)
- ALG6 (ALG6 alpha-1,3-glucosyltransferase)
- ALG8 (ALG8 alpha-1,3-glucosyltransferase)
- ALG9 (ALG9 alpha-1,2-mannosyltransferase)
- ATP6AP1 (ATPase H+ transporting accessory protein 1)
- ATP6AP2 (ATPase H+ transporting accessory protein 2)
- CAMLG (calcium modulating ligand)
- COG1 (component of oligomeric golgi complex 1)
- COG4 (component of oligomeric golgi complex 4)
- COG7 (component of oligomeric golgi complex 7)
- COG8 (component of oligomeric golgi complex 8)
- DDOST (dolichyl-diphosphooligosaccharide--protein glycosyltransferase non-catalytic subunit)
- DHRSX (dehydrogenase/reductase X-linked)
- DOLK (dolichol kinase)
- DPAGT1 (dolichyl-phosphate N-acetylglucosaminephosphotransferase 1)
- DPM1 (dolichyl-phosphate mannosyltransferase subunit 1, catalytic)
- DPM3 (dolichyl-phosphate mannosyltransferase subunit 3, regulatory)
- GET4 (guided entry of tail-anchored proteins factor 4)
- MAGT1 (magnesium transporter 1)
- MAN1B1 (mannosidase alpha class 1B member 1)
- MGAT2 (alpha-1,6-mannosyl-glycoprotein 2-beta-N-acetylglucosaminyltransferase)
- MPDU1 (mannose-P-dolichol utilization defect 1)
- MPI (mannose phosphate isomerase)
- PMM2 (phosphomannomutase 2)
- RFT1 (RFT1 glycolipid translocator homolog)
- SLC37A4 (solute carrier family 37 member 4)
- SLC39A8 (solute carrier family 39 member 8)
- SRD5A3 (steroid 5 alpha-reductase 3)
- SSR4 (signal sequence receptor subunit 4)
- VMA12 (vacuolar ATPase assembly factor VMA12)
